Disease: hyperparathyroidism
Species: Rattus norvegicus
Database: Alliance of Genome Resources disease annotations
Description: A parathyroid gland disease characterized by an overactivity of the parathyroid glands, leading to an excess of parathyroid hormone in the body.
Identifier: DOID:13543
Parent terms: is a parathyroid gland disease
Child terms with annotated genes: primary hyperparathyroidism (4); secondary hyperparathyroidism (10)
Evidence codes: IEA electronic annotation

Associated genes (6):
- Casr (calcium-sensing receptor): implicated via orthology, IEA based on Casr (Mmu); IEA based on CASR (Hsa)
- Cdc73 (cell division cycle 73): implicated via orthology, IEA based on CDC73 (Hsa), Cdc73 (Mmu)
- Gcm2 (glial cells missing transcription factor 2): implicated via orthology, IEA based on GCM2 (Hsa)
- Men1 (menin 1): implicated via orthology, IEA based on MEN1 (Hsa), Men1 (Mmu)
- Myc (MYC proto-oncogene, bHLH transcription factor): marker via orthology, IEA based on MYC (Hsa)
- Trpv6 (transient receptor potential cation channel, subfamily V, member 6): implicated via orthology, IEA based on TRPV6 (Hsa)

Further genes annotated to more specific terms (11):
- Abcg2 (ATP binding cassette subfamily G member 2)
- Ccnd1 (cyclin D1)
- Eng (endoglin)
- Kl (Klotho)
- Mir30e (microRNA 30e)
- Pin1 (peptidylprolyl cis/trans isomerase, NIMA-interacting 1)
- Ptger2 (prostaglandin E receptor 2)
- Ptgs2 (prostaglandin-endoperoxide synthase 2)
- Pth (parathyroid hormone)
- Tnfrsf11b (TNF receptor superfamily member 11B)
- Vdr (vitamin D receptor)
